GO term: positive regulation of gastrulation
Species: Caenorhabditis elegans
Database: Gene Ontology annotations
Description: Any process that activates or increases the frequency, rate or extent of gastrulation.
Identifier: GO:2000543
Parent terms: is a regulation of gastrulation; is a positive regulation of embryonic development
Regulates: positively regulates gastrulation
Aspect: biological process
Evidence codes: IMP mutant phenotype

Genes annotated directly (1):
- sig-7 (Peptidyl-prolyl cis-trans isomerase sig-7): involved in, IMP PMID:27541139
